Organism: Homo sapiens
Source: GenCC gene-disease validity submissions

Genes (1):
- SEMA4A (semaphorin 4A): limited (unknown, Labcorp Genetics (formerly Invitae)) PMID:23591405 PMID:26856745; limited (autosomal recessive, G2P) PMID:16199541 PMID:28805479

Disease: retinitis pigmentosa 35
Identifier: MONDO:0012463
